Set: RKO
Species: Homo sapiens
Database: Enrichr library ARCHS4 Cell-lines
Set type: genes most highly and specifically expressed in a cell line or tissue across uniformly processed public RNA-seq samples
Resource: http://amp.pharm.mssm.edu/archs4

Genes (2395):
AADAT, AASS, ABCA3, ABCF2, ABCF2P1, ABCG4, ABHD16B, ABITRAMP1, ABL1, ABL2, ABRACL, ACADS, ACE, ACER1, ACHE, ACP7, ACTA1, ACTBP1, ACTBP6, ACTBP7, ACTBP9, ACTG1P12, ACTG1P14, ACTG1P19, ACTG1P23,
ACTG1P24, ACTG1P3, ACTL10, ACTL8, ACTN1, ACTN4P2, ACTRT3, ADAM21, ADAMTS17, ADAMTS9, ADAMTSL1, ADAP1, ADCY7, ADCYAP1R1, ADGRB2, ADGRG5, ADIRF, ADORA1, ADPRH, ADTRP, AFG3L2P1, AGAP10P, AGAP12P, AGAP13P, AGGF1P10,
AGGF1P3, AGMAT, AGO2, AGPAT2, AGTR2, AHSA1, AIF1L, AK1, AK3P3, AK3P5, AK4P1, AK8, AKAP17BP, AKAP3, AKR7A2P1, AKR7A3, AKR7L, ALDH2, ALDOB, ALOX12B, ALOXE3, ALS2CL, ALX3, AMIGO1, ANGPTL4,
ANKRD20A9P, ANKRD31, ANKRD34A, ANKRD52, ANO7, ANP32AP1, ANP32BP1, ANP32BP3, ANP32D, ANTXR2, ANXA2P1, ANXA5, AOX1, AP1S1, APBB1, API5, API5P2, APLN, APLP1, APOBEC3B, ARAP2, ARAP3, ARC, ARF4P2, ARHGAP22,
ARHGAP31, ARHGAP39, ARHGAP40, ARHGAP42, ARHGEF28, ARHGEF34P, ARHGEF5, ARL2-SNX15, ARL9, ARMC10P1, ARMCX4, ARMCX7P, ARNT2, ARPC3P5, ARRB2, ARSJ, ASAP1, ASB1, ASB14, ASB6, ASCL3, ASCL5, ASIC5, ASPHD1, ASPHD2,
ASS1P12, ATAD2, ATF4P4, ATOH7, ATP13A3, ATP1A3, ATP1B1P1, ATP1B3P1, ATP5PBP6, ATP5PDP4, ATP6V0D1, ATP6V1B2, ATP6V1C1, ATP6V1F, ATP6V1G1P4, ATP6V1G2-DDX39B, ATXN7L2, AURKAP1, AUTS2, AXDND1, AXL, AZIN2, B3GALNT1, B3GAT1, B3GNT5,
B3GNT9, B4GALNT3, B4GALT5, B4GALT6, BAK1, BAK1P2, BARHL1, BATF3, BAX, BCAN, BCL10, BCL2A1, BCORL1, BCRP4, BCRP6, BDH1, BECN2, BEGAIN, BEND7, BEST3, BEX5, BHLHA15, BHLHE41, BICD2, BLOC1S2P1,
BMAL2, BMS1, BMS1P12, BMS1P13, BMS1P15, BMS1P22, BMS1P9, BNC2, BNIP3P11, BNIP3P16, BNIP3P17, BNIP3P39, BNIP3P5, BOK, BPIFB9P, BRCC3P1, BRD7P2, BRI3BPP1, BRSK1, BRSK2, BST2, BTBD10, BTC, BTF3P13, BTF3P14,
BTF3P15, BTF3P6, BTF3P7, BTF3P8, BTF3P9, BUB3P1, C10orf143, C11orf16, C1DP1, C1QL3, C1QTNF1, C1QTNF2, C1QTNF9B, C2CD2, C2CD4C, C3AR1, CA13, CA2, CA3, CACHD1, CACNA2D1, CACYBPP2, CALB2, CAMK1, CAMK2N2,
CAMSAP1, CAMSAP3, CAND1, CAP1P2, CAPN2, CAPN3, CAPRIN2, CARMIL3, CASP2, CASP4, CATSPER1, CATSPER3, CATSPERQ, CAVIN3, CBARP, CBL, CBLB, CBR3, CBX1P1, CBX1P4, CBX3P9, CBX7, CC2D2A, CCDC136, CCDC141,
CCDC149, CCDC150P1, CCDC190, CCL3L1, CCL3L3, CCN1, CCN3, CCNB3, CCND2, CCNE1, CCNE2, CCNJL, CCNO, CCRL2, CCT2, CCT5P2, CCT6P2, CD151, CD163L1, CD27, CD274, CD320, CD40, CD63, CD68,
CD83, CD8A, CDC123, CDC42EP5, CDCA4, CDCA4P1, CDCP1, CDH20, CDH24, CDK17, CDK20, CDK4, CDK9, CDKN1A, CDKN2B, CDNF, CDX2, CELF6, CEND1, CENPCP1, CERCAM, CFAP157, CFAP184, CFAP45, CFAP47,
CFAP57, CFAP77, CFL1P5, CFL1P7, CGAS, CGB1, CGB3, CGB5, CGB8, CHCHD2P2, CHCHD2P8, CHIC1, CHMP4C, CHRNB1, CIART, CIB2, CIBAR1, CIBAR1P1, CICP22, CICP8, CIMAP1B, CIMAP1D, CIMIP2B, CIR1P2, CITED1,
CITED4, CIZ1, CKLF-CMTM1, CKS1BP3, CLCA3P, CLDN12, CLEC11A, CLEC4A, CLXN, CMPK2, CMTM1, CMTM3, CMTM7, CMTR2, CNN2P1, CNN2P4, CNN3, CNTNAP1, COL27A1, COL9A3, COMMD5, COMP, COPS5P1, COPS7A, COPZ2,
CORO1C, CORO2B, CORT, COX6A1P2, COX6CP10, CPLX1, CPNE3, CPNE7, CPSF1P1, CPZ, CRABP2, CRACD, CRACR2A, CRAT, CREB5, CROCCP1, CRYBB2, CRYBG3, CRYZP1, CSNK1A1P3, CSNK2A3, CTAGE11P, CTAGE15, CTAGE4, CTAGE8,
CTAGE9, CTBP2P8, CTRL, CTSL, CTTNBP2, CTTNBP2NL, CTXN1, CUBN, CUL1, CUL2, CXCL16, CXCR6, CXXC1P1, CYCSP20, CYCSP25, CYCSP39, CYCSP51, CYFIP2, CYP26B1, CYP2E1, CYP2T3P, CYP39A1, CYP4F33P, CYP4F34P, DAPK3,
DBIL5P, DBN1, DBNDD2, DCAF13, DCDC2C, DCLK2, DCLRE1CP1, DDAH1, DDN, DDTP1, DDX10P1, DDX31, DDX43P3, DDX50P2, DEF6, DEFB134, DENND10P1, DFFBP1, DGKG, DGKI, DHX33, DHX40P1, DHX9P1, DIRAS3, DLG4,
DLL1, DLL4, DMBT1, DMRT2, DMRTA2, DNAAF11, DNAAF19, DNAAF3, DNAH6, DNAI3, DNAJA1P3, DNAJA4, DNAJC25-GNG10, DND1P1, DNLZ, DOC2B, DPF3, DPM2, DPP7, DPRXP4, DRAP1, DRC9, DUSP2, DUSP5, DUSP6,
DUSP7, DUTP1, DUTP2, DUXAP1, DUXAP4, DUXAP8, DYNC1H1, DYNC2H1, DYRK3, DZIP1L, EBAG9P1, ECM1, EEF1A1P1, EEF1A1P10, EEF1A1P11, EEF1A1P14, EEF1A1P15, EEF1A1P16, EEF1A1P17, EEF1A1P2, EEF1A1P24, EEF1A1P25, EEF1A1P26, EEF1A1P28, EEF1A1P29,
EEF1A1P3, EEF1A1P30, EEF1A1P32, EEF1A1P33, EEF1A1P34, EEF1A1P36, EEF1A1P38, EEF1A1P4, EEF1A1P42, EEF1A1P7, EEF1A1P8, EEF1A1P9, EEF1B2P2, EEF1B2P4, EEF1B2P5, EEF1B2P6, EEF1B2P7, EEF1D, EEF1DP1, EEF1DP2, EEF1GP2, EEF1GP3, EEF1GP4, EEF1GP5, EEF1GP7,
EEF1GP8, EFCC1, EFL1, EFNA3, EFNB2, EGFL7, EGR3, EIF1AX, EIF2S2P2, EIF3H, EIF3IP1, EIF3KP1, EIF3LP1, EIF3LP2, EIF3LP3, EIF4A1P2, EIF4A1P5, EIF4A1P7, EIF4A1P8, EIF4A1P9, EIF4BP9, EIF4E2P2, EIF4E3, EIF4EP3, EIF5A,
ELFN1, ELK3, ELL2, ELOBP1, ELOC, ELOCP29, EMP1, ENC1, ENHO, ENKUR, ENO1P4, ENO2, ENPP4, ENPP7P1, ENPP7P11, ENPP7P5, ENTPD2, ENTPD7, EOGT, EPG5, EPHA2, EPHB2, EPHX4, ERCC1, ERICH5,
ESM1, ESRP2, ETS1, ETV5, EVA1B, EVC, EXOSC2, EXOSC3P1, F8A3, FAAHP1, FABP5, FABP5P1, FABP5P12, FABP5P7, FAM120A, FAM131B, FAM149A, FAM171A1, FAM171B, FAM174B, FAM187A, FAM187B2P, FAM209B, FAM53A, FAM78B,
FAM86B2, FAM86FP, FAM90A1, FAM90A2P, FAM91A1, FAM91A3P, FAUP1, FBXL16, FBXL22, FBXO30, FBXW2, FCF1P2, FCF1P6, FDX1P1, FERMT1, FEZ2, FEZF1, FGD1, FGD3, FGF1, FGF17, FGFBP3, FGFR1, FHL2, FIBCD1,
FJX1, FKBP11, FKBP15, FKBP4P2, FKTN, FLG, FMNL3, FMO4, FNDC4, FNDC8, FOSB, FOSL1, FOXD1, FOXD4, FOXD4L1, FOXD4L3, FOXF1, FOXK1, FOXO3B, FOXO6, FOXP3, FPGS, FRMD4A, FRMD6, FSD1L,
FTH1P16, FTL, FTLP17, FTLP2, FTLP3, FUT4, FXYD5, G0S2, GADD45G, GAL, GALNT18, GALNT6, GALR2, GAP43, GAPDHP1, GAPDHP14, GAPDHP21, GAPDHP27, GAPDHP29, GAPDHP38, GAPDHP40, GAPDHP46, GAPDHP65, GAPDHP66, GAPDHP67,
GAPDHP70, GAPDHP74, GAREM2, GARIN2, GARNL3, GATA4, GBP3, GBP5, GCNT1P1, GCSAM, GDI2P1, GEM, GFI1, GFPT2, GFUS, GGN, GJA3, GJD3, GLB1L2, GLI1, GLIPR1, GLIPR1L1, GLRX, GLRX3, GLS2,
GLYCTK, GMIP, GMPR, GNA15, GNAL, GNB2, GNB3, GNPDA1, GOLGA2P2Y, GOLGA8G, GOLGA8H, GOLGA8J, GOLGA8S, GOLGA8UP, GOLM1, GOT2, GOT2P2, GOT2P3, GPAA1, GPC1, GPC4, GPIHBP1, GPR107, GPR146, GPR158,
GPR162, GPR3, GPR63, GPR75, GPR75-ASB3, GPR78, GPX1, GPX1P2, GPX8, GRAMD4P7, GRIN2D, GRIN3A, GRINA, GRM8, GRPR, GSDMD, GSPT2, GSTM1, GSTM5, GSTO1, GSTO3P, GSTT2, GSTT2B, GTF3C4, GTF3C5,
GTPBP4, GYS1, H2AZP5, H3P16, H4C12, HAS2, HAUS6P3, HBEGF, HCFC1R1, HCG4B, HCG4P11, HCG4P7, HDAC9, HECW1, HERC2P10, HERC6, HES7, HFE, HGF, HGH1, HIC1, HID1, HIGD1B, HK2P1, HLA-A,
HLA-C, HLA-G, HLA-J, HLA-K, HLA-W, HMGA1P1, HMGA1P2, HMGA1P5, HMGA1P7, HMGA1P8, HMGA2, HMGB1P10, HMGB1P14, HMGB1P20, HMGB1P26, HMGB1P28, HMGB1P29, HMGB1P37, HMGB1P41, HMGB1P48, HMGB1P9, HMGB3P15, HMGB3P24, HMGN1P11, HMGN1P28,
HMGN1P30, HMGN2P17, HMGN2P18, HMGN2P3, HMGN2P31, HMGN2P36, HMGN2P4, HMGN2P40, HMGN2P5, HMGN2P6, HMOX1, HMSD, HMX3, HNF4G, HNRNPA1P10, HNRNPA1P12, HNRNPA1P13, HNRNPA1P14, HNRNPA1P19, HNRNPA1P2, HNRNPA1P20, HNRNPA1P21, HNRNPA1P26, HNRNPA1P27, HNRNPA1P32,
HNRNPA1P34, HNRNPA1P36, HNRNPA1P38, HNRNPA1P4, HNRNPA1P41, HNRNPA1P42, HNRNPA1P44, HNRNPA1P46, HNRNPA1P49, HNRNPA1P5, HNRNPA1P52, HNRNPA1P53, HNRNPA1P57, HNRNPA1P58, HNRNPA1P6, HNRNPA1P60, HNRNPA1P61, HNRNPA1P64, HNRNPA1P65, HNRNPA1P67, HNRNPA1P69, HNRNPA1P7, HNRNPA1P70, HNRNPA1P71, HNRNPA1P74,
HNRNPA1P8, HNRNPA3P1, HNRNPA3P11, HNRNPA3P13, HNRNPA3P15, HNRNPCL1, HNRNPCL4, HNRNPCP3, HNRNPCP6, HNRNPCP7, HNRNPCP8, HNRNPKP1, HNRNPKP4, HNRNPUP1, HOMER3, HOXA1, HOXA11, HOXA4, HOXA7, HOXA9, HOXB2, HOXB8, HOXC11, HOXC5, HOXC8,
HOXD3, HOXD4, HOXD8, HOXD9, HPCAL4, HPDL, HPSE, HRNR, HSBP1P2, HSD17B12, HSD17B14, HSD3B7, HSP90AA2P, HSP90AA4P, HSP90AA5P, HSP90AA6P, HSP90AB3P, HSP90AB6P, HSPA4L, HSPA8P1, HSPA8P11, HSPA8P16, HSPA8P18, HSPA8P5, HSPA8P6,
HSPA8P9, HSPA9, HSPA9P1, HSPB1P1, HSPD1P1, HSPD1P3, HSPD1P5, HSPD1P6, HSPD1P7, HSPD1P8, HSPD1P9, HSPE1P3, HTATSF1P2, HTR2B, HTR7P1, HUNK, HYDIN, IAPP, IARS1, IFI16, IFI27L2, IFIT5, IFITM2, IFITM9P, IFNLR1,
IGFBP6, IGLV1-41, IGSF9B, IKZF3, IL10RA, IL11, IL12A, IL12B, IL13RA2, IL17D, IL17RD, IL18R1, IL20RA, IL27RA, IL32, IL6STP1, IL7, ILDR2, ILK, IMPA1, IMPDH1, IMPDH1P11, INKA1, INMT-MINDY4, IPO8,
IPPK, IQCJ, IQCJ-SCHIP1, IRF5, IRX2, ISCA1P2, ISL1, ITGA5, ITGA7, ITGAX, ITGB1, ITGB1BP2, ITLN1, ITPKA, ITPKB, ITPR3, JAG2, JAZF1, JPH1, JSRP1, JUN, KATNB1, KBTBD11, KBTBD11-OT1, KBTBD8,
KCNA4, KCNA5, KCNAB2, KCNH2, KCNIP4, KCNJ11, KCNK5, KCNK6, KCNK7, KCNN4, KCNQ1, KCNQ4, KCNRG, KCNT1, KCP, KCTD17, KDSR, KHDRBS2, KHSRPP1, KIAA0319, KIAA1549, KIAA1549L, KIF1C, KIF26A, KIF26B,
KIF7, KIRREL1, KLF16, KLF2, KLHL10, KLHL21, KLHL25, KLK14, KNDC1, KREMEN2, KRR1, KRT18P63, KRT79, KRT8P14, KRTAP2-3, KRTAP3-2, KRTAP3-3, KRTAP4-16, KRTAP4-8, KRTAP4-9, LACC1, LAIR2, LAMA1, LAMB3, LAP3P2,
LBX2, LCE1B, LCE1F, LCN10, LCP1, LDHBP2, LEF1, LETM1P2, LGALS1, LGI2, LGMNP1, LHB, LIF, LILRB3, LINC00265-2P, LIPE, LMOD2, LRFN3, LRIT3, LRP3, LRP4, LRP5L, LRRC26, LRRC34, LRRC37A7P,
LRRC73, LRRC8C, LRRIQ4, LRRN4, LTK, LUZP1, LY6E, LY6G5C, LYG1, LYPD6, M6PR, MACROH2A2, MAGEB17, MAP1LC3B2, MAP1LC3C, MAP2K3, MAP6D1, MAPK13, MAPK15, MAPK6P3, MAPKAP1, MAPKAPK3, MAPKBP1, MARCHF4, MARK2P9,
MARS2, MAST4, MBLAC1, MC2R, MCIDAS, MCL1, MCOLN2, MCOLN3, MCTP1, MCUB, MDFI, MDK, ME3, MED22, MED27, MEI4, MEIS3, MEMO1P1, MESP1, MFSD2A, MFSD2B, MGMT, MICAL2, MICALL1, MICOS10P2,
MICOS10P3, MID2, MIMS3P, MIP, MIX23P1, MIX23P2, MKI67P1, MKLN1, MKRN4P, MMP1, MMP10, MMP25, MMP3, MOSPD3, MPP2, MPRIPP1, MRAP2, MROH1, MRPL30P1, MRPL35P3, MRPL41, MRPL50P2, MRPS2, MRS2, MSANTD3,
MSH4, MSI1, MST1R, MSX2, MT-ATP6, MT-CO3, MT1E, MT1F, MT1JP, MT1L, MT1M, MT1X, MT2A, MTAP, MTCO1P15, MTCO1P2, MTCO1P22, MTCO1P24, MTCO1P27, MTCO1P40, MTCO1P45, MTCO1P53, MTCO2P22, MTCO3P13, MTCO3P22,
MTCYBP18, MTCYBP28, MTDH, MTMR6, MTMR9LP, MTND1P23, MTND1P9, MTND2P38, MTND2P40, MTND4P12, MTND4P24, MTND4P35, MTND5P10, MTND5P12, MTND6P19, MTND6P4, MUC12, MUC17, MUC3A, MUPP, MVB12B, MX1, MYCT1, MYEOV, MYH6,
MYL12BP1, MYL12BP3, MYL6B, MYL6P3, MYL6P5, MYL9, MYLK2, MYO5A, NAA50, NABP1, NACA3P, NACAP2, NACAP7, NACAP8, NACC2, NAGS, NAMPTP1, NANOS3, NAP1L1P1, NAP1L1P3, NAP1L5, NAPRT, NAT16, NAV2, NAV3,
NBL1, NBPF17P, NCBP1, NCR3LG1, NCS1, NDOR1, NDUFB9P2, NEMP2, NEO1, NETO2, NEURL1, NFE2L3P1, NFKBIZ, NGEF, NHLH2, NIBAN2, NINJ2, NIP7P2, NIPAL1, NIPSNAP3B, NKAIN1, NKD1, NKD2, NKX2-5, NKX3-1,
NLRP11, NMD3P1, NMD3P2, NOC2LP2, NOCT, NOM1, NOP56P1, NOP56P3, NOS2P3, NOS3, NOTCH1, NPDC1, NPHS1, NPHS2, NPM1P12, NPM1P13, NPM1P19, NPM1P22, NPM1P23, NPM1P24, NPM1P25, NPM1P32, NPM1P33, NPM1P34, NPM1P35,
NPM1P38, NPM1P42, NPM1P43, NPM1P47, NPM1P48, NPM1P51, NPM1P52, NPM1P6, NPM1P9, NPM2, NPPA, NPR2, NRAP, NRARP, NRBF2P5, NRGN, NRN1, NSMAF, NSMF, NT5C3AP1, NTMT1, NTN1, NTNG2, NTSR1, NUCKS1P1,
NUCLEOLINP2, NUDC, NUDCD1, NUDT16L2P, NUDT8, NUP188, NUP58, NUTM1, NUTM2G, NXPE3, NXPH4, NYAP1, OCIAD2, ODAD3, ODC1, ODCP, OLFML2B, OPCML, OPLAH, OPRL1, OR10V2P, OR2A1, OR2A20P, OR2A42, OR2A7,
OR2A9P, OR2AG2, OR7E43P, OR7E99P, OR7M1P, OSBPL8, OSCAR, OTOA, OTOS, OTUD7A, OVOL2, OXCT1, OXCT2, P2RX5, PABPC1P1, PABPC1P10, PABPC1P2, PABPC3, PAICSP3, PAIP1P1, PAK1, PAK6, PALD1, PALM2AKAP2, PALM3,
PAOX, PAPPA2, PARD6A, PARM1, PARP1P1, PARP4P1, PARP4P2, PARP8, PAX2, PBX3, PCBP2P1, PCBP4, PCDH18, PCDHAC2, PCDHB10, PCDHB11, PCDHB12, PCDHB13, PCDHB14, PCDHB15, PCDHB16, PCDHB18P, PCDHB19P, PCDHB2, PCDHB3,
PCDHB4, PCDHB7, PCDHB8, PCDHB9, PCDHGA10, PCDHGA4, PCDHGA5, PCDHGB1, PCDHGB2, PCDHGB3, PCDHGB9P, PCDHGC5, PCNAP3, PCNAP4, PCNPP1, PCNPP3, PCNX4, PDCD1LG2, PDCL3P3, PDE12, PDE4B, PDP1, PDX1, PDZRN3, PEA15,
PELI3, PER2, PERM1, PES1P2, PEX5, PFKM, PFN1, PFN1P12, PFN1P3, PFN1P9, PGAM1P7, PGAP1, PGAP4, PGF, PGK1P2, PHB1P1, PHB1P12, PHB1P20, PHB1P3, PHB1P9, PHC2, PHETA1, PHETA2, PHLDA1, PHLDA2,
PHLPP2, PIGHP1, PIK3AP1, PIP4P2, PIP5KL1, PITX2, PIWIL4, PKD1L1, PKD1P5, PKMP1, PKMP2, PKMP3, PKMP5, PKN3, PLA2G12AP1, PLA2G5, PLAAT1, PLAAT3, PLAC8L1, PLAU, PLAUR, PLBD1, PLCB2, PLCL2, PLD6,
PLEK2, PLEKHA3P1, PLEKHB2, PLEKHG3, PLEKHG5, PLEKHN1, PLPBP, PM20D2, PMPCA, PNP, PNPT1P1, PODXL, POLR1B, POLRMTP1, POM121B, POP1, POU5F1P3, PPAN-P2RY11, PPIAL4C, PPIAL4D, PPIAP14, PPIAP15, PPIAP19, PPIAP23, PPIAP24,
PPIAP3, PPIAP33, PPIAP6, PPIAP9, PPM1J, PPP1R14BP3, PPP1R15A, PPP1R16A, PPP1R18, PPP1R3B, PPP1R8P1, PPP1R9A, PPP4R4, PRAC2, PRDM12, PRDM16, PRDM5, PRDM8, PRELID1P1, PRKAG2, PRKCG, PRKCQ, PRKX, PRMT8, PROCR,
PRORY, PRPF4, PRPS1P2, PRR19, PRR22, PRR36, PRR5L, PRRG4, PRRT4, PRSS1, PRSS22, PRSS3, PRTFDC1, PRXL2B, PSMB7, PSMC1P4, PSMC1P8, PSMD12, PSMD2, PSMD5, PSME2P2, PSPC1P2, PSPHP1, PTDSS1, PTGES2,
PTGES3L-AARSD1, PTH1R, PTK2, PTK7, PTMAP5, PTMAP8, PTP4A1P7, PTPA, PTPN1, PTPN7, PTPRN2, PTRH1, PTTG2, PUF60, PVRIG, PXN, PYDC1, QDPR, QRFP, QSOX2, RAB11FIP5, RAB14, RAB15, RAB36, RAB38,
RAB3B, RAB3IP, RAB43P1, RAB9B, RAD23BP1, RAET1K, RALGAPA1P1, RAMP1, RANP1, RANP6, RANP7, RANP8, RAP1BP1, RAP1BP3, RAPGEF1, RARRES1, RARRES2P1, RASA4DP, RASL10B, RASSF4, RBAK-RBAKDN, RBBP4P1, RBBP4P4, RBBP4P5, RBM17P4,
RBM38, RBM8B, RBMXP2, RBMXP4, RBPJ, RCBTB1, RCN1P2, RCOR2, REEP1, REEP2, REP15, REXO4, RFPL2, RFPL3S, RGL3, RGMB, RGPD4, RGS11, RGS17P1, RGS4, RHBDL3, RHEBL1, RHEBP2, RHOQP3, RHPN1,
RIC8A, RILP, RIN1, RIN3, RIPK2, RIPOR1, RNF103-CHMP3, RNF133, RNF148, RNF152, RNF152P1, RNF208, RNF6, RNFT1P3, ROBO3, RPA4, RPL10AP2, RPL10AP3, RPL10AP6, RPL10P15, RPL12P10, RPL12P11, RPL12P13, RPL12P17, RPL12P18,
RPL12P19, RPL12P2, RPL12P21, RPL12P24, RPL12P26, RPL12P27, RPL12P38, RPL12P42, RPL12P48, RPL12P6, RPL12P8, RPL13AP23, RPL13AP3, RPL13AP7, RPL13P, RPL13P12, RPL14P5, RPL15P18, RPL15P20, RPL17P11, RPL17P17, RPL17P20, RPL17P22, RPL17P25, RPL17P43,
RPL17P51, RPL18AP16, RPL18AP7, RPL19P13, RPL19P20, RPL19P21, RPL21P1, RPL21P10, RPL21P11, RPL21P110, RPL21P127, RPL21P131, RPL21P41, RPL21P66, RPL21P67, RPL21P7, RPL21P71, RPL22L1, RPL22P18, RPL22P19, RPL23AP12, RPL23AP16, RPL23AP19, RPL23AP27, RPL23AP28,
RPL23AP31, RPL23AP37, RPL23AP38, RPL23AP52, RPL23AP57, RPL23AP59, RPL23AP6, RPL23AP64, RPL23AP67, RPL23AP69, RPL23AP73, RPL23AP75, RPL23AP8, RPL23AP81, RPL23AP86, RPL23AP89, RPL23AP96, RPL23AP97, RPL24P2, RPL24P4, RPL24P7, RPL26P3, RPL26P35, RPL27AP, RPL29P2,
RPL29P28, RPL29P30, RPL30, RPL30P14, RPL30P4, RPL30P5, RPL30P7, RPL31P3, RPL31P41, RPL31P52, RPL32P28, RPL32P29, RPL34P1, RPL35AP21, RPL35P1, RPL35P4, RPL36AP10, RPL36AP21, RPL36AP40, RPL36AP45, RPL37AP1, RPL37P6, RPL39P5, RPL3P1, RPL3P12,
RPL3P3, RPL3P4, RPL3P9, RPL41P2, RPL4P2, RPL4P3, RPL4P5, RPL4P6, RPL5P1, RPL5P17, RPL5P18, RPL5P20, RPL5P23, RPL5P24, RPL5P25, RPL5P29, RPL5P3, RPL5P32, RPL5P34, RPL5P35, RPL5P6, RPL5P9, RPL6P25, RPL6P30, RPL6P9,
RPL7, RPL7A, RPL7AP10, RPL7AP11, RPL7AP14, RPL7AP2, RPL7AP25, RPL7AP26, RPL7AP30, RPL7AP31, RPL7AP33, RPL7AP4, RPL7AP56, RPL7AP57, RPL7AP58, RPL7AP6, RPL7AP60, RPL7AP66, RPL7AP7, RPL7AP73, RPL7AP8, RPL7L1P11, RPL7P10, RPL7P11, RPL7P12,
RPL7P13, RPL7P15, RPL7P18, RPL7P20, RPL7P23, RPL7P24, RPL7P26, RPL7P27, RPL7P3, RPL7P31, RPL7P33, RPL7P36, RPL7P37, RPL7P38, RPL7P44, RPL7P47, RPL7P48, RPL7P5, RPL7P51, RPL7P54, RPL7P56, RPL7P58, RPL7P59, RPL7P6, RPL7P60,
RPL7P8, RPL8, RPL8P2, RPL9, RPL9P18, RPL9P28, RPL9P30, RPL9P31, RPL9P5, RPLP0P6, RPP25, RPS10P16, RPS10P2, RPS10P5, RPS12P21, RPS12P5, RPS14P8, RPS15AP12, RPS15AP18, RPS15AP32, RPS15AP40, RPS15P5, RPS15P9, RPS17P13, RPS17P5,
RPS18P12, RPS18P9, RPS19P1, RPS19P3, RPS20P1, RPS20P2, RPS20P22, RPS20P24, RPS20P25, RPS20P31, RPS20P32, RPS20P35, RPS20P4, RPS23P1, RPS23P9, RPS24P6, RPS24P8, RPS26P21, RPS26P34, RPS26P4, RPS27P14, RPS27P22, RPS27P25, RPS2P44, RPS2P48,
RPS2P7, RPS3AP33, RPS3AP44, RPS3P6, RPS4XP1, RPS4XP11, RPS4XP13, RPS4XP15, RPS4XP19, RPS4XP2, RPS4XP20, RPS4XP21, RPS4XP22, RPS4XP3, RPS4XP4, RPS4XP6, RPS4XP7, RPS4XP8, RPS5P3, RPS6KA4, RPS6P16, RPS6P2, RPS6P22, RPS7P14, RPS7P3,
RPS7P4, RPS7P5, RPS7P8, RPS8P10, RPSAP1, RPSAP11, RPSAP14, RPSAP17, RPSAP19, RPSAP20, RPSAP21, RPSAP24, RPSAP25, RPSAP28, RPSAP29, RPSAP3, RPSAP31, RPSAP39, RPSAP4, RPSAP42, RPSAP45, RPSAP47, RPSAP49, RPSAP5, RPSAP52,
RPSAP54, RPSAP55, RPSAP57, RPSAP59, RPSAP6, RPSAP60, RPSAP61, RPSAP63, RPSAP66, RPSAP7, RPSAP70, RPSAP74, RPSAP76, RPSAP8, RPSAP9, RRH, RRM2, RRM2B, RRN3P1, RRN3P2, RRP7A, RRS1, RSL24D1P4, RSL24D1P6, RSPH4A,
RSU1P1, RTEL1P1, RTN4R, RTN4RL2, RUNX2, RUSC2, RWDD4P1, RXFP2, S100A13, S100A16, S100A2, S100A3, SACK1F, SACK1G, SAMD12, SAMD15, SAMD9L, SAPCD2P1, SARM1, SATB1, SBK1, SCAMP5, SCARF1, SCD5, SDHDP2,
SDSL, SEC14L1P1, SEC14L4, SEC16A, SEC61A2, SECTM1, SELENOM, SELENOT, SEMA3A, SEMA3D, SEMA4D, SEMA4F, SEMA7A, SENP3-EIF4A1, SEPHS1P4, SEPTIN10P1, SEPTIN3, SEPTIN7P9, SERBP1P3, SERBP1P4, SERPINB8, SERPINE1, SERPINH1, SERPINH1P1, SERTAD1,
SETD7, SETP12, SETP14, SETP17, SETP2, SETP20, SETP21, SETP22, SETP4, SETP7, SETP8, SETSIP, SETX, SFN, SFPQP1, SFXN3, SGIP1, SH2B2, SH2B3, SH3BP5L, SH3GL1P2, SH3GLB2, SHANK1, SHANK3, SHBG,
SHC1, SHC2, SHISA4, SHLD2P1, SHLD2P3, SIGIRR, SIK1, SIRPA, SIRT4, SKOR1, SKP1P1, SLC10A5, SLC12A8, SLC15A3, SLC16A14, SLC16A2, SLC16A6P1, SLC16A9, SLC17A9, SLC22A15, SLC22A16, SLC23A3, SLC25A14P1, SLC25A25, SLC25A27,
SLC25A32, SLC25A38P1, SLC25A52, SLC25A5P1, SLC25A5P3, SLC25A5P7, SLC27A4, SLC2A10, SLC2A6, SLC31A1, SLC31A2, SLC35C1, SLC35E1P1, SLC35E4, SLC35G1, SLC37A1, SLC38A1, SLC38A5, SLC38A7, SLC45A3, SLC45A4, SLC4A11, SLC4A2, SLC4A3, SLC4A7,
SLC4A8, SLC52A2, SLC5A4, SLC6A10P, SLC75A1, SLC9A7, SLCO1B3, SLCO1B7, SLCO5A1, SLX9P3, SMAGP, SMARCD3, SMG1P6, SMIM17, SMKR1, SMNDC1, SMTN, SMURF2, SMURF2P1, SNAPC2, SNAPC4, SNPH, SNRPEP3, SNRPFP1, SNRPGP2,
SNX16, SNX18P26, SNX21, SNX25P1, SOCS5P4, SORD2P, SOWAHC, SOX8, SP140, SP6, SP8, SPAG1, SPATC1, SPCS3, SPDYE21, SPDYE2B, SPEF1, SPEM1, SPHK1, SPINT1, SPOCD1, SPRED3, SPRY4, SPRYD3, SPSB1,
SPTBN2, SPTLC1P1, SRFBP1, SRPX, SRRM3, SSH1, SSR3, SSU72P1, ST13P10, ST13P13, ST13P16, ST13P18, ST13P3, ST13P4, ST13P5, ST13P6, ST3GAL1P1, ST6GALNAC4, ST6GALNAC6, STAMBPL1, STAT6, STC1, STIP1P3, STK24P1, STK4,
STOX1, STRIP2, STX11, STX1A, STX3, STXBP1, SUDS3P1, SUN3, SUPT16HP1, SURF4, SURF6, SYK, SYS1-DBNDD2, TAF13, TAF2, TAFA3, TAGLN, TAGLN2P1, TAL2, TAS2R43, TAS2R5, TAS2R6P, TASOR2, TBC1D1, TBC1D13,
TBC1D28, TCEA1P4, TCP1P1, TDO2, TDRD5, TDRD7, TECRP2, TERF1, TESC, TEX10, TEX21P, TFAP2E, TFCP2L1, TGFB1I1, TGFB3, THAP12P7, THBS2, THNSL1, THOC6, THSD1, TIFA, TIGD3, TIGD4, TIMP1, TLDC2,
TLE2, TLE6, TLR1, TLR3, TLR6, TM4SF19, TMA16P1, TMBIM6, TMCC2, TMED10P1, TMEM102, TMEM121B, TMEM132C, TMEM145, TMEM185B, TMEM191B, TMEM256-PLSCR3, TMEM33, TMEM41B, TMEM52, TMEM54, TMEM70, TMEM71, TMEM74B, TMEM86A,
TMEM88, TMPOP2, TMT1B, TMX2P1, TNC, TNFRSF10D, TNFRSF12A, TNFRSF14, TNFRSF25, TNFRSF4, TNFSF12, TNFSF8, TNK1, TNNI3, TNPO1P3, TOB2P1, TOMM20P1, TOMM34, TONSL, TOR2A, TOR4A, TOX2, TP53I11, TP53TG5, TP73,
TPD52, TPD52L2, TPI1P1, TPI1P2, TPM4, TPMTP1, TPP2, TPT1P10, TPT1P11, TPT1P12, TPT1P2, TPT1P3, TPT1P4, TPT1P5, TPT1P6, TPT1P9, TRABD2A, TRAF1, TRAF5, TRBV12-3, TRBV12-4, TRBV13, TRBV14, TRH, TRIM32,
TRIM36, TRIM62, TRIP6, TRMT6, TRUB2, TSGA10IP, TSNARE1, TSPAN33, TSTD1, TTC3P1, TTC9B, TTLL13, TTN, TTPA, TTPAL, TTYH2, TUBA8, TUBAL3, TUBAP1, TUBB2BP1, TUBB4B, TUBB8P1, TUBB8P6, TUBB8P8, TUBB8P9,
TUBBP10, TUSC1, TWF1, TWF1P1, TXNP1, TXNP2, TXNP4, TXNP5, TXNP6, UAP1, UAP1L1, UBA6, UBBP1, UBE2C, UBE2CP1, UBE2CP4, UBE2D3P1, UBE2FP1, UBE2NL, UBE2SP1, UBE2SP2, UBE2V1P6, UBQLN4P1, UBTD1, UBXN2B,
UCK1, UFSP1, UGT8, UHRF1, ULBP2, ULBP3, ULK4P1, ULK4P2, UNC5A, UNC93B4, UPP1, UQCRHL, URGCP-MRPS24, URM1, USB1, USP8P1, UTS2, VAC14, VAV2, VDAC1P1, VEPH1, VGF, VN1R5, VN1R80P, VN1R81P,
VN1R82P, VN1R83P, VPS18, VPS37B, VPS37D, VWA5B2, WASHC2FP, WDFY2, WDR82P2, WHRN, WLS, WNK2, WNT10A, WNT11, XBP1P1, XKR6, XPO4, XPO6P1, XRCC6P2, XRCC6P4, XRCC6P5, YBX1P1, YBX1P6, YBX1P8, YIPF7,
YWHAEP5, YWHAQP7, YWHAZP4, YWHAZP5, YWHAZP6, YWHAZP7, YWHAZP8, YY1P1, ZACN, ZBTB12BP, ZBTB21, ZBTB32, ZBTB43, ZBTB45P1, ZBTB45P2, ZC2HC1A, ZC3HAV1L, ZC4H2, ZDHHC11B, ZDHHC18, ZEB1, ZFHX2, ZFP2, ZFP36L1, ZFP37,
ZFP69B, ZGLP1, ZHX1, ZKSCAN7, ZKSCAN8P1, ZMAT3, ZMYND15, ZNF10, ZNF106, ZNF112, ZNF114, ZNF132, ZNF140, ZNF177, ZNF189, ZNF204P, ZNF214, ZNF215, ZNF251, ZNF284, ZNF285BP, ZNF286B, ZNF296, ZNF300, ZNF322P1,
ZNF404, ZNF416, ZNF432, ZNF438, ZNF439, ZNF462, ZNF484, ZNF486, ZNF491, ZNF501, ZNF502, ZNF540, ZNF556, ZNF572, ZNF578, ZNF600, ZNF618, ZNF625-ZNF20, ZNF658B, ZNF672, ZNF69, ZNF702P, ZNF709, ZNF71, ZNF710,
ZNF724, ZNF72BP, ZNF737, ZNF763, ZNF808, ZNF815P, ZNF816-ZNF321P, ZNF833P, ZNF836, ZNF841, ZNF844, ZNF850, ZNF878, ZNF883, ZNF890P, ZNF90P3, ZP2, ZRSR2P1, ZSCAN12P1, ZYX
